GO0000149 snare binding
Rattus norvegicus, miEAA, miRWalk GO mature

microRNAs (10):
rno-miR-146a-5p, rno-miR-128-3p, rno-miR-298-5p, rno-miR-29a-3p, rno-miR-497-5p, rno-miR-24-3p, rno-miR-29c-3p, rno-miR-29b-3p, rno-miR-290, rno-miR-30a-5p
